Organism: Macaca mulatta
Source: Gene Ontology annotations
Aspect: biological process
Evidence codes: IEA electronic annotation

Genes annotated directly (1):
- ATF3 (activating transcription factor 3): involved in, IEA

GO term: positive regulation of TRAIL-activated apoptotic signaling pathway
Any process that activates or increases the frequency, rate or extent of TRAIL-activated apoptotic signaling pathway.
Identifier: GO:1903984
Synonyms: positive regulation of TRAIL-activated extrinsic apoptotic signaling pathway; positive regulation of TRAIL-induced apoptotic signaling pathway; positive regulation of tumor necrosis factor-related apoptosis-inducing ligand apoptotic signaling pathway; up regulation of TRAIL-activated apoptotic signaling pathway; up regulation of TRAIL-activated extrinsic apoptotic signaling pathway; up regulation of TRAIL-induced apoptotic signaling pathway
Parent terms: is a positive regulation of extrinsic apoptotic signaling pathway via death domain receptors; is a regulation of TRAIL-activated apoptotic signaling pathway
Regulates: positively regulates TRAIL-activated apoptotic signaling pathway
